GO term: histone H3K9 acetyltransferase activity
Species: Canis lupus familiaris
Database: Gene Ontology annotations
Description: Catalysis of the reaction: acetyl-CoA + histone H3 L-lysine (position 9) = CoA + histone H3 N6-acetyl-L-lysine (position 9).
Identifier: GO:0043992
Synonyms: histone acetylase activity (H3-K9 specific); histone acetyltransferase activity (H3-K9 specific); histone H3-K9 acetyltransferase activity; histone lysine N-acetyltransferase activity (H3-K9 specific)
Parent terms: is a histone H3 acetyltransferase activity
Aspect: molecular function
Evidence codes: IEA electronic annotation

Genes annotated directly (2):
- KAT2A (lysine acetyltransferase 2A): enables, IEA
- KAT2B (lysine acetyltransferase 2B): enables, IEA
